BTK (Bruton tyrosine kinase)
Homo sapiens, KEA3, Cheng.KSIN library

Content: kinase-substrate interactions compiled by Cheng and colleagues

Substrates (50):
NRIP2, MBNL3, ABI2, RAD23B, FGR, ZYX, ATF6, MAPK1, CAMKK1, TGFB1I1, PDCD2, NCAPG, KAT5, ZNF655, WWP1, PRKACB, CHGB, CDK9, PPP2R1A, OTUD7B, ZNF397, NELFB, SMAD3, SRSF10, ASAP3,
NFKBIA, BMX, HNRNPK, MDM2, SMPX, PER3, ZW10, RPS6KA2, RAD51, STAT5B, PLCG2, WWTR1, CCM2, MAPK8, HES1, HCLS1, EIF4A3, GTF2I, TIRAP, MAPK12, SLC4A1AP, NFATC3, WAS, PPP1R13L, PRKACA
